# GOBP_POSITIVE_REGULATION_OF_STEROL_TRANSPORT

Organism: Homo sapiens
Source: MSigDB 2026.2.Hs, GO biological process

positive regulation of sterol transport

Members (37):
ABCB4 LRP1 ZDHHC8 ABCG4 NR1H2 ABCA3 APOA1 ABCA8 NFKB1 ABCA12 ABCA13 SCP2 ABCA1 PON1 GPS2 EEPD1 PLTP LIPG RXRA CES1 ABCA5 PPARG CAV1 ABCG1 LDLRAP1
TREM2 ANXA2 ADIPOQ SIRT1 CETP NR1H3 ABCA7 PTCH1 APOE MPO MIR206 PLA2G2A

Exact source: GO:0032373
